# high-density lipoprotein particle receptor binding

Organism: Gallus gallus
Source: Gene Ontology annotations
Aspect: molecular function
Evidence codes: IBA biological aspect of ancestor; IEA electronic annotation

Binding to a high-density lipoprotein receptor.

Genes annotated directly (2):
- APOA1 (apolipoprotein AI): enables, IEA
- APOC3 (apolipoprotein C3): enables, IBA

Identifier: GO:0070653
Synonyms: HDL receptor binding; high-density lipoprotein receptor binding
Parent terms: is a lipoprotein particle receptor binding
